placenta
Homo sapiens, Harmonizome dataset HPA Tissue Protein Expression Profiles

The vascular organ in mammals except monotremes and marsupials that unites the fetus to the maternal uterus and mediates its metabolic exchanges through a more or less intimate association of uterine mucosal with chorionic and usually allantoic tissues; also: an analogous organ in another animal. (BRENDA Tissue and Enzyme Source Ontology, BTO_0001078)

Set type: tissue
Association: protein-tissue associations by differential expression of protein across tissues
Measurement: protein expression by immunohistochemistry

High expression (2120):
AGPAT5, GPR101, ZNF341, NAB2, ANGPT2, CEBPG, EIF2AK4, LCOR, NOP2, PLEKHG6, CCNE1, AADAC, HCK, ASNS, CDHR1, SLC6A6, HDLBP, TCHH, SPINT2, TSC22D2, LRRC41, CASC3, CCT5, SNX4, IL27,
TMEM234, MRTO4, HNRNPA0, ITGB5, RIN2, SWAP70, IL12A, DNAJB7, MRTFA, C1orf94, FAM149A, PAGE4, LYNX1, ANKRD53, SOCS6, CIDEB, DCAF1, NECTIN3, TTC13, LAIR1, HOOK3, LHFPL1, SHTN1, MAFF, FBXW8,
NAB1, WDR36, ZNF25, GRAMD4, TEKTIP1, PDK3, CSMD2, ARNT, KCNA10, SH3GLB2, FOSB, ZNF236, PIGK, FHL3, COBLL1, PLEKHF2, FNDC3B, CACNB2, CASP16P, RNF138, ARSF, INPP5B, TMEM208, RGS7BP, GADL1,
RRAGA, RRAGB, PMS2, ABCC8, GNA12, SREK1IP1, TTC14, IPO5, SP3, MOGS, ARID3A, C16orf96, LRRC34, HIC1, SIRAL1, PEAR1, CDH22, HIF1A, EPS8L1, MLX, PRIMPOL, MINDY2, SLC39A8, DLGAP5, ZNF746,
TMPRSS12, UBE2T, ATXN3L, SEPTIN12, EIF3E, SPCS3, TGM2, ANAPC15, SERPINH1, SIRT4, MAP7D3, PRRC2A, CSHL1, KISS1, CGB5, CGB1, HSD17B1, PAPPA, CGA, CGB3, NEUROD2, FBN2, PAPPA2, CSH1, ISM2,
LIN28B, DMAP1, TFPI2, ZSCAN21, LGMN, ASH1L, WDR87, UBC, RPL12, SLC12A4, LRRC45, PTCD1, GPLD1, ACP7, ATP5MF-PTCD1, YJU2, RPL15, ZNF776, SULF2, PPIB, BGN, LDB1, TWSG1, TBC1D21, CLK4,
ANGPTL2, TBCE, ZNF177, ST3GAL5, ATP9B, GNL2, RILPL1, TLCD4, FAM227B, IGFBP1, MBD3, ZNF655, ENKD1, ZNF419, CABCOCO1, GANAB, STARD13, ZFP42, CDC42BPB, PARP16, AEBP2, PARP6, TRMT1L, SLC15A1, TBCEL,
DENR, NKD2, PAEP, MFAP5, OLIG3, PUS7, BRD8, RNGTT, RAD17, PSMD14, PSMC1, NOS3, WEE1, PRICKLE4, OPTN, SLC2A1, SMIM14, MTERF3, SNX22, DNAL4, CCL17, COLEC12, DNAJB12, ZCCHC9, GRIP1,
IFTAP, ALPP, LCA5L, LIX1, SSRP1, SYT14, GH1, GH2, CSH2, HIC2, ZSCAN32, MEIOC, LRRC49, KCTD21, C2orf72, CYP19A1, HEPACAM2, SQLE, MND1, JAZF1, PBX3, RBFOX2, CRELD2, UBE4B, IGF2,
TGFBR3, SPTBN4, SYT8, MCM5, COL16A1, SMO, PPP1R14D, HAPLN1, PRDM9, HLA-G, CGB7, PASD1, BPGM, PRR30, ZNF696, TTC7B, YIPF6, HSD3B1, HSD3B2, BCL2L12, SPART, QRFP, SNX31, MAP4K3, SEC16A,
KCNE5, ACIN1, LRRC59, SH2D4B, NLRP1, SERHL2, CNKSR2, IFNG, ACCSL, OR7C2, ZAR1L, SND1, TNIP2, TJAP1, OXTR, TNFSF13, TNFSF12, TNFSF12-TNFSF13, ITPRID1, BLOC1S5, LGR4, GALNT10, PTHLH, USE1, RBMS1,
DPP7, UBR4, TBC1D30, CD300LD, PABPC4, GPN1, CCNB3, ZFAT, JUND, CD99L2, KIF1B, DOC2B, SPATA31G1, PTCD2, CAD, CAPN10, OGG1, TRIM6, RILPL2, ACTL8, KCTD3, TFRC, LRRTM3, CHPF2, KAT2B,
LIMK2, ZFPM2, TMSB15B, SYDE1, MBIP, ZNF589, CATSPERE, MEOX2, DNAJB11, GPR137B, PM20D2, SMS, C1orf105, UNC5B, TRAPPC14, SLC9A2, LOC102725420, MASP2, TRMO, GCM1, GOLGA2, ABCA1, LMO4, A2M, RNPEPL1,
SEPTIN1, MAGEB6, CCDC63, VPS8, TET3, LIPK, TKTL2, NEK4, CLRN3, CLDN25, TNS4, CPEB4, SCFD1, HEXD, AFP, CEP131, IMPA2, LOC100128374, ACCS, ADAM12, PPIL4, MAFK, DENND10, SCG2, EZHIP,
CDH19, ENG, SIPA1L1, ERCC6L2, RBM45, GLDC, PLAT, HYCC1, PNOC, B4GALNT2, MOG, SGPL1, TMEM50B, WDR48, ETV4, COA7, EFNA4, C1orf210, ZBTB11, PLEKHA1, SLC25A15, SLC25A2, TRIM45, NDUFAF7, CEP44,
ATXN7, MICU3, IFI27, PRRG2, ERLEC1, RCN1, DAG1, RANBP17, OOSP1, SLC35A3, IL32, TMCC2, RSU1, MROH7, ZNF770, ZDHHC17, ENY2, GTSF1, OPN4, DRC9, SIGLEC6, THEM4, HMGA1, GCSAM, OSBPL5,
ASB6, LANCL1, TMUB1, FSIP1, P2RX4, RAB11FIP2, ZNF510, ZNF678, S1PR1, ANO8, NIPBL, TPK1, DNMT3B, LRWD1, SLC35E4, XAGE2, GRB2, SPATS1, SDC4, ADAM15, ATAD1, BEGAIN, PARP12, ARL6IP5, GRM4,
CCDC27, PRDM10, GCOM1, MYZAP, LY6E, ST3GAL2, RPL3, PGM1, KIF3B, SLC39A10, TPRG1L, CDK5RAP2, TLN1, NID2, KRABD5, SMAD4, RPS29, MED28, APOL2, SLC7A4, WDR18, ZNF326, KIAA1614, RBM15, C19orf33,
SYT13, SNORA67, FKBP2, ADIPOR2, SDC3, C1QTNF6, NEURL2, BCAR3, TPI1, HOXC11, TPM4, TNC, RIPPLY3, PI4KB, VSIR, DDN, WDR44, KIF13A, SPATA31H1, TM7SF3, MKRN1, FBLN1, GDF5, ATP6V0A2, HCST,
SFXN3, C8orf48, LAMA2, PNP, LOC101929815, PSG11, P3H1, TMEM45B, HTRA4, MTARC1, PPP1R15B, GCNA, TFE3, ACBD3, ARRDC1-AS1, DCTD, RNF151, MAGEB4, MYOC, SERPINA7, RGMA, IL12B, SEMA4G, HTATIP2, FAR2,
TFAP2B, KCNV2, BOD1, BOD1L2, CNOT10, FLG2, NPLOC4, CALU, AP2A1, LETM2, OTX2, PDLIM2, CDH5, TASL, ITCH, FANCI, TBX3, SUSD6, GMCL1, RHOBTB3, KDELR2, AAAS, MINPP1, RASA1, EML5,
SYNPO, VPS37B, BRINP3, AHCTF1, TMF1, ARMC5, ENTPD1, DMRT2, WDR35, KDM6B, THAP5, FOXO1, SOCS1, OTUB2, SCARF2, TRPM1, TRPM8, EID2B, BEX3, ARPC3, SFRP1, ZNF672, SCYL3, AMOTL1, DNMT1,
TMEM18, TRIM50, API5, CARMIL1, SNTA1, VNN3P, CRIP2, MEGF6, RAB39B, SHE, PIGO, MATCAP2, PRKCZ, FOXP2, SERPINB2, AKAP11, RIT1, KLKB1, BAZ1A, TRIM42, MMP11, SARS1, NXNL2, ZKSCAN3, ZKSCAN4,
LRRC1, TM2D2, EPHA8, PLCXD1, MKKS, RBM41, MTTP, FAM227A, PHGDH, CLIC4, TRIM59, ZNF576, NEUROD4, PBXIP1, MCFD2, IGSF3, MGST2, UBXN10, ZBTB21, CAPZB, F5, MSL3, PDIA5, LRCH2, VAV2,
GJD3, ACTN4, MXD1, RNF187, TFAP2C, STS, LMAN2, LINC01600, FGF7, ATP6V1G1, EFHD1, PATE4, ACBD4, PCMTD1, PRR9, IRF1, SLC75A1, KCNS2, FOXO4, LRRC42, SKI, EXOC8, NDUFS3, ALG5, METTL21A,
MEAK7, RBM33, GBE1, RTCB, SHROOM2, ST7L, SYNC, ODC1, SLC28A3, SHISA7, COG4, CYFIP2, TACR3, LOC285095, IGF2R, APCDD1, GAMT, OTOP3, ENTPD8, TRIM33, LARP6, SLC19A3, CCRL2, HECTD1, RYBP,
FAT3, ZNF695, ACSS1, TBC1D16, SPMIP3, PRICKLE1, YEATS2, NAGA, MED31, ZNF512B, SMPD1, ATL2, CNEP1R1, SLC27A6, ASTN2, TRIM51, DPY19L4, BNC2, LRP1, GALNTL6, ZNF19, PRLH, GART, GGA1, POGLUT3,
SNX18, SLC18A2, RAI14, SIGLEC8, PRPS1, COL12A1, HTR5A, MAN1C1, PAGR1, QKI, ADCY8, DERL1, GPSM1, PRR22, TRIM49C, BFAR, RIIAD1, CEP85, PLAC1, FOXO3, RAB5IF, ARHGAP31, PINX1, HDC, TGFB1I1,
ZNF804A, HES3, BRPF1, LOC149950, MAGEA4, NCAPD3, WNK2, TNKS, ANTKMT, SLC6A12, JOSD1, TIMM50, MIDEAS, PTF1A, METTL5, IGFL3, C9orf153, MGAT4B, HDAC7, CLDN22, DDRGK1, MAGEA8, SLX1B, PBK, ZBTB41,
GLYATL3, NHLRC2, DUOXA1, BMP6, PMS1, ADAMDEC1, FGF3, PRSS55, S100A11, PUS3, SCN9A, TMEM212, USP14, DISC1, LINC03042, SPRING1, UFSP1, RPS21, SYDE2, SLC35F6, SLC30A7, PRR12, MTBP, ALOX5, ADGRG7,
SOS2, TGIF1, ACD, PPP3CC, AUTS2, PDCD5, MORC4, MED21, ARID3B, BHLHE40, CCR4, EHD3, WDR89, PYGO2, ZNRD2, SUMF2, MTRFR, GSG1L, WBP1, DTL, FAM47A, NANOS3, ATOSB, OTOP2, PCSK7,
ALDH7A1, SLC45A4, DPPA4, CHRNA1, GDAP1, HHAT, VCPIP1, CADM1, FMO3, C2CD2, BRD2, PLIN2, SAXO1, ARAP1, GPR183, FXYD2, DET1, CPN2, RPAIN, KAZALD1, GCN1, DNAJC1, CUL9, ASB8, SAP18,
CALHM2, NAV3, THRA, CHST10, RPLP1, ZP4, GNL3, EXOSC8, TLN2, RNF170, CSRNP1, ERLIN2, ADCY1, RAB11FIP5, IKBIP, STON1, STON1-GTF2A1L, OSGIN1, RNF212, PIP5K1B, MORC2, OSM, EDDM3B, NECTIN4, PTCHD1,
GABPA, PRRC2C, CLIP2, AGBL3, GLCCI1, ATP6AP2, SLC13A4, SLITRK6, ZSCAN5A, PROX2, KLHL20, CCDC182, SPTLC3, SH3GL1, ITGA5, ONECUT1, PCDH11X, MALL, MAD1L1, SZT2, UBE2H, OTUD4, BSG, VSX2, SPAG5,
SNX25, APBA2, SPATA6L, THAP7, ARL5A, ARL5B, TMX3, GFOD2, PPDPF, ST6GAL2, MAGEA10, SPARC, THOP1, CD55, FHDC1, ERP44, FKBP10, ACVR2B, GLRA4, STMN1, UQCC6, TSPAN31, ZNF891, ABHD17C, PVR,
EHD1, ZNF516, ADCY5, RNFT1, FOXA3, TPCN2, ATR, JKAMP, CDH9, PKIA, DOK4, PGF, ELP3, MAPK8IP3, CERS1, PRKD3, SLC24A2, ROPN1, WDR19, BRAF, CEACAM19, DOCK8, SLC43A2, ACKR2, KIF7,
OTUD3, GCNT4, PEG10, STRA6, NUAK1, ATRNL1, GTF2H5, CCDC6, RNF126, SNAI2, ARMC2, SF3B5, TMEM47, CLMP, BTBD3, GHSR, CDC42EP1, AGGF1, SYNGR2, C11orf52, UBE2D4, UBE2D2, UBE2D3, UBE2D1, RASAL2,
GNB5, DHX34, TECPR2, SACM1L, CRIM1, CERS5, MGRN1, CAPS2, TMED8, TAMALIN, RPS9, GABRR2, AP1M1, RNFT2, MFN2, LAMB3, PLXNB1, KCNN3, SLC38A12, AK2, RAP1GAP2, ZDHHC18, RFTN1, ROPN1B, SOCS2,
STT3B, NNMT, RWDD4, NRP2, NUFIP1, PFDN1, ICA1, RMDN1, CEACAM21, ZNF619, MECR, MDGA2, B3GNT3, ARL13B, SACK1B, WDR49, PRDM1, FHIP2A, ZC3H12C, MCM6, ZKSCAN1, ELF2, SLC12A2, LIMCH1, SLC6A3,
FOS, PHKA1, ABHD4, FMO5, ASPHD1, STX17, PMVK, GATA2, PKNOX1, BCR, TRIM3, FKBP7, RGCC, RPS6KA2, TSHR, NR1H2, REEP5, ROBO2, PGBD1, RASGRP4, TAX1BP1, PDS5B, NMT2, GGPS1, LOC100652824,
RASGEF1B, DMRTA1, SDR42E1, NUDT7, DNAH3, LOC101929926, CHID1, CUL2, ARHGEF2, HAUS6, CCDC89, ZFY, MIR3654, DIAPH1, CCDC144NL, TNRC6C, RBM7, RMI2, GCSAML, ANKRD46, MAMLD1, GLRA1, NLRP10, MIS18BP1, ANKRD6,
EHD4, RABL6, ACLY, EEA1, DIAPH2, SNUPN, BMI1, GNAI2, CSF3R, SLC36A1, GRIK1, NANOS2, MAST4, SDCCAG8, EXOC3L4, WFIKKN2, CAPN6, FMO1, TSLIG3B, EXOC4, LRPAP1, MOB4, PLCD3, NLGN3, FAM131A,
ACER2, AEBP1, FOXC1, PRRC2B, LTB, IFI30, KCNAB1, MAN1A2, IFRD2, NAGK, CD1B, ASAP2, PRICKLE3, MIR8085, MID1, ZNF831, ZBTB8A, PPME1, HERC5, AURKAIP1, KCNK6, ALPG, SKA3, RIOK2, ARMCX5,
RAB3IP, KRT9, TAF8, COMMD3, TMEM115, MBNL3, PKD2L2, PXDC1, PCDHB1, IFNAR2, DNAJA1, TBC1D8, ASS1, MDGA1, KCNJ1, VAMP7, ATN1, DNAH11, LMAN1, C1QTNF1, ZBTB9, LTBP1, BLTP3B, RNF144A, CENPBD1P,
CD109, CHP1, RNF207, AREG, NFU1, AKAP12, E2F1, USP48, KRT7, TSR1, PRKCSH, TCTN3, POLR2D, MGAT4A, RAB2A, CPM, PLOD3, RCC1, SIRPD, ZNF777, ADAM9, ZNF550, BUB3, SAGE1, BAZ2A,
PROS1, KLHL38, WDR12, TMEM43, INPPL1, EIF4H, SLC19A1, RELL1, PGCKA1, CEP350, NFKB2, PAK3, RILP, EIF4G1, PFDN5, ZMYM4, GEMIN5, RCN3, LEMD1, SLC43A1, COLGALT1, ANKRD20A2P, GRHL2, ATXN2, AMZ2,
ZBTB8B, PFKL, PYROXD1, DNAJC4, ZCCHC2, ATG7, SIM2, TNFSF14, SHMT1, LRRC75B, BIRC3, DNAJC17, STK16, ARFRP1, GARIN1B, REPS1, BMPR1A, MFAP3, TP53AIP1, AGMO, LCA5, FOXP4, MGAT1, GABRP, SUGCT,
TXNDC5, DHFR, AFF2, DZIP3, PIP5K1A, KRTAP25-1, GZMA, TTN, TCTN2, OR4N4, RSPO1, ANXA1, SHROOM1, GPC5, LOC100128398, SIL1, OAF, EIPR1, INSRR, CARD11, CKAP2L, SASH1, FAM180A, CCNB2, SUPT7L,
TSPYL4, CALR, FSAF1, LARP1, ALG3, ATF3, ARID4B, ZKSCAN8, RAD54L, IFNLR1, HAUS3, KCNA2, FAM114A2, GAS1, PTAR1, GYS2, MAPK1IP1L, RBM11, SEC61B, MFGE8, PSMA4, FOXRED1, TTC17, MRPL47, SREBF2,
TMEM209, TRAPPC5, PEAK3, CRTAP, XAGE1B, MTRES1, RPL35, IFT74, THBD, NKAIN2, KDM6A, IER3IP1, MAST3, MELTF, MAN2B1, PAFAH1B3, DEPDC1, GULP1, LCN12, HPF1, STK10, TADA1, STAT5B, BNIP2, LARGE1,
GABPB2, ITPRIPL1, SCUBE1, TM9SF2, PCP4, CTSA, ZNF471, STK3, WDR26, ATP7A, EXTL3, FETUB, PROCA1, CTBP2, DGKQ, RALBP1, TFG, OS9, NEURL1B, RBM27, ATG4A, ATP10D, CUL1, TMEM179B, DSPP,
SPZ1, C9orf78, TRIM46, SSR4, GJB5, NUDCD1, ING5, APOLD1, SOD2, GLG1, LOXL3, SMARCA5, COG1, SEMA3A, LINC02868, ACER1, ZNF79, BTBD8, PLA2G4F, POLH, SFSWAP, GUCA1C, RACGAP1, RPN1, MARCHF7,
DHRSX, NMT1, REXO1, AP4S1, LOC151174, MNMIP1, CXCL12, MXRA5, PSMD5, POGK, TFDP1, RGS19, EIF6, CKAP5, DBX1, ZNF366, WDTC1, SPMIP10, NCBP1, DNAJC24, WDR3, DNAH8, LINC01561, TMEM184B, NANOS1,
INF2, LHFPL4, CTDP1, UBL4A, INTS6, PTDSS2, MORN3, PROKR1, NOP53, C6orf15, RIPK2, USP1, OR13C3, CIP2A, GPR152, PEA15, NFRKB, TPST2, EIF2AK2, GORAB, PRSS35, NPIPB11, YTHDC2, MC5R, KLHDC3,
FAM149B1, IL22RA2, CALD1, TMEM196, GREM2, SLC8B1, ATG16L2, ACTR3B, ZBTB45, ZFYVE28, TNPO2, UGGT1, RHBDD1, PUM3, ZNF654, NAP1L3, FREM2, RPF1, STAC2, GPR88, PHF12, CCDC28B, ATRIP, KDM1A, DSE,
ADPRH, ERC1, HOXB7, E2F4, MAP3K7, NSFL1C, NCOA3, DUSP9, WDR86, PRDM2, EPB41L3, ETF1, BCAS4, SCNN1B, GATA3, IQUB, WDR33, PIGX, PIGH, OSBP2, PRODH, ODF1, DEFB129, PDGFRA, ELP5,
CST8, GPR135, ZC3HAV1L, VLDLR, PSMG1, HACD3, TRNAU1AP, COL1A2, RGS22, MED1, GPR156, GINS3, CLEC11A, CNOT12, P3H2, RNF44, PCBD2, GABRG3, JAML, ENDOU, SMAGP, RGS21, CNTN6, GDF15, TRAF3IP3,
IL7, NPIPB3, NPIPB4, ENOSF1, CDV3, OR6N2, ANKRD20A4P, ATP11A, MEIS3, RUSF1, MCRIP1, HSPBP1, ANKHD1-EIF4EBP3, ANKHD1, FHIP2B, EDC4, KIF2A, DOK1, ICA1L, BICD2, FBXO44, HSPA12A, NHSL3, CADM2, THAP2,
GLT6D1, CHMP1A, TARS1, UBXN6, CCNT1, ARHGAP10, NXPE2, NEDD4L, NCKAP5, KRT24, LRRN4CL, ZNF83, FAM107B, TFAP2A, WAC, STIM2, SNF8, ABHD14A, PFDN4, BCAM, ARHGEF28, LY6S-AS1, DRC7, EPS15L1, ATP5F1B,
LDB2, ABCG8, ENHO, STAT2, PTMS, MMAA, TOR1A, IDH3G, IFT25, PTPN14, COMMD10, CD47, LIG4, ZFYVE19, LOC101926921, NPIPA5, NPIPA7, NPIPA1, NPIPA3, C14orf180, CCNG1, SUB1, TXNDC12, MED13L, RAB44,
CYP7B1, ZNF84, LINC01555, FIP1L1, NIPAL4, BPIFB6, CDK6, KCNJ4, RAB1A, DACT2, TNIP3, TMED1, UNC5CL, AMDHD1, APRG1, FDXACB1, BMP1, MIR3620, ADM, NEK11, ADA, RNF20, CRIP3, CCR7, TCEANC,
PLEKHG4B, CAMK1D, BMP3, BLTP1, ZC3H11D, ERP29, LAMP5, SS18L1, ERAP2, ULK2, EREG, EXOC3L2, BBS5, SRCAP, HAO2, MIR9-1HG, HMGN3, PDGFRB, SLC39A3, FNTA, TRPV1, SHPK, LRRC18, NOG, POM121L2,
SON, CRLF3, GARRE1, PDZD4, CDKN2D, MMP16, TBX10, SCRG1, SCN2B, TRIM58, ASIC2, LCORL, ITM2A, GSC2, POU6F2, MOGAT1, WHAMM, DCUN1D1, MYDGF, RSF1, ADAM8, CECR2, HSBP1L1, UGP2, SHC2,
SAC3D1, MRAP2, CENPF, EFEMP2, TIMP3, TMEM74, SLFN11, AVEN, HSPB8, TLCD1, PAOX, CLIP3, HYI, EVX2, ERBB2, ZNF709, LRRC14, HDHD5, PRKAB2, TTC24, EEIG1, QRSL1, FBXO43, STK11IP, STEAP1,
ZNF114, C10orf67, DRC11, SPAG9, SP1, DEAF1, GIMAP8, TMEM41B, SLC4A1AP, SPATA24, SLC35H1, PDIA3, UMAD1, OSTN, P2RY2, ZNF677, EDARADD, HMGCLL1, ELL, SERINC5, NXF5, NSA2, SNRNP25, KCNJ10, OSBPL10,
PMM1, XPO1, SNIP1, KCNC2, ENPEP, CDK4, VSIG4, LOC102725415, MC4R, IQSEC2, SUFU, MIPEP, PPP2R3C, TNFRSF11B, MICAL2, NUP88, ZFAND1, CABP1, TRIM23, RAB3GAP1, PEBP4, CASD1, PLEKHA3, CCDC88B, TRIP12,
GNRH1, TMPRSS11D, MICAL3, ZBTB1, WDR90, MGAT5B, LZTS1, SMC1A, THAP12, UNC13C, KCNK16, CRB2, OR11H2, OR11H1, PKIB, MAOB, SULT1C2, PDE4DIP, TM6SF1, TSKU, GRB7, MNAT1, CDC14B, RAB12, AP3M2,
CC2D2A, RANBP9, CT83, PHLPP1, LOC100507670, MTRF1, MSRA, CARD14, APOL5, RBM18, BTNL2, NOC2L, CIAPIN1, SLC7A10, CHST3, MBOAT2, TMEM131L, ZP3, C8orf44-SGK3, SGK3, SAR1B, SRRM3, IL17RD, MSH4, UBA3,
MAN2C1, LURAP1, SEC31B, SNRNP200, SENP2, SFXN1, TMEM42, INKA1, NLRP13, TIGD3, IFT20, IL5RA, DDX43, TNK1, NBL1, TAFA5, CELF3, RNF220, ZBTB48, TRPV4, OSCP1, D2HGDH, C9, COIL, NEXN,
CERKL, KIF24, ACSS3, P4HTM, ZNF296, SYNJ1, RITA1, ANKRD37, MSRB1, EIF3K, PCNT, ARFGEF1, LONP1, SYPL2, ITM2B, DSC3, VIPAS39, ACTR3, MTA3, PLXND1, AKNAD1, CEP15, ATP8B4, DCLK3, LINC02897,
BRPF3, SELENOS, UTS2, FNDC3A, AASS, PROSER1, HAP1, LARP4B, NCKAP5L, TRIM4, LIG3, ZDHHC14, RPP25L, SPCS2, IQCC, COPA, ZNHIT1, REPIN1, MRPS17, RPS6KA3, ICMT, UPF3B, CREB3L2, CRTC2, LPCAT1,
SV2B, ALPL, TRIO, UBASH3B, MT-CO3, SLN, C18orf32, COL20A1, EPS8L2, SERINC2, VMO1, TPRG1, FASN, ACOT7, CCDC158, NARS2, DNAAF4, UQCC4, ZNF565, RESP18, EMSY, OXER1, TANC2, RHOT2, C16orf46,
ORAI3, P4HB, ADRA1A, CRYBG1, GSDME, LOC101928239, COPB2, EFCC1, SEC61A1, SEC61A2, TAGAP, IGF2BP3, LRRD1, SLC25A1, KEL, SYVN1, SLC11A2, RTP2, ZNF155, FADS2, IPCEF1, ZP2, HEG1, B4GALT3, MPHOSPH6,
PABPN1L, ZGRF1, NAV2, LRRC46, HYPK, CBLL1, ZNF391, UBE3C, BRME1, SH3BP2, EMX1, CLIP1, BRWD3, MTHFD2L, CRIP1, EPN3, RPH3AL, CALCOCO2, NYNRIN, LPIN2, ORC4, NAGLU, NUDT17, VAPA, FXR2,
KIF1C, PHF3, RCN2, SH2D3C, SFRP2, LRRC39, ZNF37A, FXYD5, PARP10, PRPF3, CHCHD10, PPARD, ZBTB3, ZSCAN12, CORO6, LINGO2, HCCS, ZNF354B, CERS4, AKAP8L, DMTF1, GRHL1, JAKMIP3, CCDC140, CIT,
MORN4, IL17RA, MME, ENTHD1, RTRAF, NSUN5, TIMD4, CENATAC, UNC50, TMEM165, RAB30, UTP25, ZNF428, ARRDC4, ZNF570, SPCS1, ZNF652, UBR3, KLHL3, PHC1, ANXA11, TRPA1, CD59, TOM1, KPNA7,
ALKBH1, KANSL2, PLD4, ANKRD34C, POLR2A, EFNA3, GTF2H1, SIPA1L3, GPR3, ABCG4, ANKRD39, AZIN1, KIAA1191, NLRP4, TRIP4, HSPB1, LYG1, PARG, SSH3, SSC5D, TMEFF1, RNASE11, RNASE12, CWF19L2, ADAM7,
TBR1, DEDD2, DHX38, WIPI1, TBC1D19, SAMD4A, C2CD4B, TRIM41, OXSM, IP6K2, C7orf25, SASH3, LIPT2, RASD2, CRHR2, CARMIL3, ANKDD1A, IL1R1, C21orf140, HIF3A, GARIN5A, SCAMP4, FYB2, EEFSEC, TDRD9,
TMEM26, GTF2F2, ASXL3, SHISA6, RANBP2, TTLL3, PIK3C2B, BBS7, HEMK1, FRRS1, SKP1, FLII, GRK5, ZNF135, DARS2, AFG2B, OR2D3, IL7R, EMC1, ZNF837, UTRN, NID1, LINC01590, SMIM8, EHD2,
VRK1, MGC34800, REL, CNOT9, DMAC1, BCLAF3, RFPL4AL1, RFPL4A, PADI2, MAGED4B, HBS1L, INIP, ZFAND5, EDN2, SPATA2, GDNF, ATP6V1A, THNSL1, NRAS, YAP1, RREB1, POU4F3, HELLS, IGSF1, SSR1,
C2CD3, STX5, PCOLCE2, SNORD21, VSIG8, SLC50A1, TRIM38, NINL, ABCG1, MOCS3, COL13A1, ARL4D, PDE12, PAF1, ARHGEF10, PCYT1A, CPLANE1, TSFM, VAMP1, SERTAD2, ALG9, ST7, GRPEL2, PPM1K, DGCR8,
NCAPG2, SLC22A23, SLX4, BAALC, KLF6, UROD, PTPA, CA11, PINK1, CYB5D2, FEN1, CARMIL2, HMOX1, CHST8, ZBED4, ATPAF2, ZNF219, TDRD5, CENPB, CCDC61, SUSD5, MEN1, VAV3, WDR47, SNRPD3,
SOWAHB, KCNRG, DMTN, PLEKHA2, KCNMA1, MFF, EEF1AKMT1, SF1, CNNM1, CMTR1, ZNF567, TPD52L3, ETV3, S1PR5, PNRC2, MCU, KIFC3, RPF2, POM121, MTMR10, OGFOD3, GGN, RPL23, ANP32E, UBQLN1,
FIG4, SERTAD4, ITGB1, TBC1D22A, C11ORF48, FGFR1OP2, MDFI, GGH, USP53, CDC42BPG, NKAIN1, ZNF830, UTS2B, TJP2, EFCAB3, BTAF1, KCTD20, STARD10, TM2D1, FDFT1, UFM1, ZNF449, TCP11L2, TP53BP2, LSG1,
UBD, LINC01620, CALM2, PARP11, HAT1, SYT9, PLPPR3, UBQLNL, GLIS1, PLD2, CCNL1, ACOT11, SPINT1, FLNA, ZC3H7A, CHML, ADARB2, CMYA5, FCRL3, ERLIN1

Low expression (661):
SEC24D ZMAT2 HDHD2 SURF2 PLCG1 OIT3 COL9A3 PIN4 PLRG1 SNX21 TSPYL2 PUS1 MARK4 BCDIN3D PPFIA2 UBA2 RFESD MZT2B MZT2A SURF1 CDC26 SPOPL KRT86 FHL5 DNPH1
HTATSF1 RRN3 DNAJC18 CDC123 RALGPS2 SALL1 WASL PLEKHM1 TIGD6 NMRAL1 TCEA3 BAZ2B IMPA1 SH3TC1 LITAF CUTC ASCL3 NDUFAF2 PUF60 NOP10 ZNF749 DIRAS2 TRPV2 RANGRF ZNF414
TBATA GPX1 LYSMD2 ABHD1 AKIRIN1 GPI HINT1 DZANK1 PLA1A NIT2 C7 PTPRT SGK1 PMCH BPIFB3 YARS2 DTX2 FRK ARK2N GFOD1 TUBB4A TUBB2B PRODH2 TENT5A KATNAL1
PPOX NAA60 LOC102723848 TUBB6 TUBB3 TMLHE EIF5 NUP43 PCDHB7 BOLA3 SYNDIG1L CNBD2 HSPE1 PMM2 AHSA2P GGCT TGFB3 B4GALNT4 NDUFC1 ZNF90 TEDC1 SP4 PROSER2 DYNC2H1 GUCY1A1
FRMD4A TSPAN12 PHLDB1 B4GALT7 KCNJ16 TESMIN INTS4 ZDHHC9 LMNTD2 ELP4 LIN54 RARS2 KCNE3 URM1 GRXCR1 FCSK CTSZ ANAPC10 ZNF717 SLC8A1 RAB9B MIPOL1 MRI1 ARHGEF38 CEP89
RBM46 ZNF502 SOWAHC IER3 SHLD2 HTR4 TTC19 MRPL17 UQCRQ RAB28 ARMC6 ARHGAP19 MYCBPAP COL6A6 ALDH9A1 LIME1 CALM3 OR4K15 HIGD2A ABCB6 THAP9 KBTBD7 PLPPR5 SGTA GPD1
C15orf62 ST3GAL3 HADH SLC25A37 MRPL20 COX6A1 PPM1J ITGA2 LDOC1 SPATA6 EXOG MRPL51 RMI1 RNF149 ZNF711 ARL6IP4 MED10 MAP3K7CL LAPTM5 NDE1 R3HDM2 DACH2 XIAP FAABTP KLHDC1
DBI KCNJ5-AS1 GALNT5 LRRN3 LINC01565 GATAD2B CYB561 PLP2 PKP4 SP6 COA3 GPR137C RMND5B IPO13 SMCO4 SAMHD1 ALG12 PLK5 CCP110 POMGNT1 NDUFV3 DHH CRYM ZNF543 SNRPA1
DDB1 CPEB1 MBD5 SLC22A16 ALDH6A1 TIPE3 GALNT11 PEX7 PCDHB5 COG7 COQ10B TSEN54 OGA DNAH17 ATP1A4 SNX1 VWA1 AK1 ZNF285 LTA4H GSPT1 LEUTX BMPR2 EMILIN3 PLEKHA4
PATZ1 MTMR12 AS3MT SERP2 SERP1 METTL25B CD9 ZDHHC15 ZSWIM7 CD164 KARS1 MICALL2 TNIP1 SELENOH AP5S1 RAPSN PPP2CB ARID1B C16orf54 AKTIP BARD1 EIF2A PFN2 SKOR2 CTIF
CALN1 COQ7 TPCN1 SRBD1 ADM2 ISOC2 FDPS IFIT1 DKK2 PPP2R5C MRPL57 COMTD1 SUMO4 PRXL2B TRIM64C TRIM64B FKBP5 SLC9A6 ORAI2 SLC6A5 CYB5R5 MAGOH UGCG NHERF4 ZBTB26
GASK1B SPATC1 ZNF582 RHEBL1 PNISR SPHKAP ALDH1B1 COPS6 SLC46A3 NT5M ATP8B2 SECTM1 RPGRIP1L CDC50A OR10C1 MAGOHB DECR1 DPAGT1 LRRC10 GNG5 ALG13 RRP36 BCO2 PSMC4 COG5
PHLDA2 IL10 INHBA C12orf75 MSTO1 CDK20 NOMO2 CRYGN KDM4E TMEM38A CFDP1 PREPL RNF214 PRPF40A MAGEB17 ARPC1A LPIN1 KIAA1958 CSTPP1 MIR4738 MRPS18C NUDT16 WNT10A C10orf95 MVD
PRKAR2A COL11A1 NPFFR1 VPS4A ZC3H12D DTX3 ADAMTSL5 SEMA3C MRPL16 TRERF1 ZSCAN23 NXPH1 THADA TMCC1 TREM2 EIF4EBP3 GLT8D1 ERLN PCED1A ESD SMAD9 NUP210 RFX3 SIGLEC9 FRMPD1
LOC102724313 SYK RGL2 ZNF581 LTN1 RRH CEP192 ZNF34 MRPL37 KNSTRN DDX56 MT-ND3 PSMF1 ICE2 GLO1 CCDC127 FRMD6 ARHGEF25 ASAH1 OPRK1 LMF2 DEPDC4 ELOVL5 YBX3 NME7
TYW1 ANK3 KHDRBS3 SLC9C2 CEP170B GMNC OR2M4 GIN1 MRPS24 CCDC171 SCNM1 SH3RF2 OR5A2 LOC100996342 TPGS2 CDC42SE1 PABIR3 PRR25 TXNDC8 CACNA1B GCNT7 PRRX2 SLC30A6 PRKRIP1 PLAAT2
PLAAT3 SNORC PTAFR ATP1A1 NANP MBLAC2 NDFIP2 CAPN12 MRPS2 LINC01558 MIRLET7BHG PPFIA1 RFX5 SUSD3 PLAC9 IPMK OR13D1 ASMTL FRMD1 LHPP SPTAN1 NUDT21 GRIK3 MTG2 SIGIRR
C15orf32 SYS1 RHBDL2 MRPL44 AVL9 PI4K2B PABIR2 WASF3 BEND4 NEU1 TMEM138 LRRC31 ACBD5 JADE3 CTXN2 ABCG5 RELB ZNF333 SLC1A4 NFIC MIEF2 XBP1 PPP3R1 PPP3R2 SLC23A3
WDR5B DCAF4L2 COMMD1 TMTC3 CLRN1 GDI2 ARHGAP11A MID1IP1 NPY1R TRPM7 LRRC27 ACSM4 SLC25A13 SLC10A4 MGAT2 MRC2 C11orf86 PEBP1 AKR1C3 TAF4B RERG FAM174C GCDH NOL4L WNK1
AMN NIPSNAP3B RANBP3L FAM110B SLC2A10 MRPL50 PPWD1 RABEPK MRPL13 PNKD CDIN1 C22orf23 FUCA1 VAMP4 OMA1 DST VSTM2L AGAP11 AGAP4 AGAP9 HECA FMN1 SPEG CMSS1 DDTL
LDHA PPIH FAM76A COL5A1 TRUB1 ZNF354A SEC24B HNMT CELSR3 TAAR1 HLA-DPB1 METTL15 HCFC1 SLC71A2 G6PC1 BCL10 CALHM1 MYLK3 SRRM5 UXS1 XKRX RPP30 RNF8 CFAP141 PPP1R3C
CXCR1 PTCD3 RAC3 RRS1 ZNF606 SSTR1 P2RX3 SIGLEC7 DPH2 MDM4 LYG2 PCDHGB3 ADD3 MMP2 TMEM260 CBR4 NUDT16L1 FBXL13 RNF180 HCAR3 HCAR2 G6PD LOC729173 NSUN3 TERB1
AARS1 SLC39A6 IL25 CATIP AOC2 VRK3 IFITM5 ADGRE3 GADD45GIP1 SLC24A3 PTGR1 ZNF396 NDUFS6 CYTH1 CHD7 XPO6 RPL28 NUP85 BTNL9 USP6 LSM14B SFXN4 PRR11 ESF1 CAB39L
PIP5K1C MBTD1 PCDHA2 VTI1A RSKR MRPS5 PDE4B HADHA IL1RAP ZC3H3 GRB14 FBXO33 NOL3 SFRP5 GIMAP2 MANEA IRAK2 MRPS35 LRRC66 B3GAT3 VWC2 HOXA10 PGLYRP4 ZPR1 OTULIN
TNFRSF14 CCDC70 MYO1B CRTAC1 PCCA KLF15 MORN1 SPSB2 CMTM1 CRYL1 STXBP6 SULF1 MAPT GCAT C1orf141 OSGEP BDH1 NOX5 RDH14 SLC37A4 DUSP28 MRGPRE GPRC5C PIWIL3 KCND2
CBX7 TMEM225 PXYLP1 SIGLEC14 POFUT3 GALNT12 GALC NRROS SPTBN2 RAP1A PPP3CA RIC8A RAE1 MPC1 MIS18A MIA SHROOM3 MAB21L4 SH3BGRL SHISAL2A KPNA5 FAM161A GNB2 GNB1 GNB3
PNMA2 NDUFC2-KCTD14 NDUFC2 XKR9 RGS6 GEN1 OAT HTR1F SLC7A5 ADH5 CFAP47
